Transcription factor: AHR (aryl hydrocarbon receptor) (part 2 of 4)
Species: Homo sapiens
Database: TFLink, small- and large-scale evidence

Targets, continued:
MAP2K7, TMEM229A, UBE3D, LTC4S, CXXC5, MYBPC1, GRIN2A, ADGRG6, ARID1B, PLIN3, NCOR2, RAPGEF2, METTL21A, GEMIN4, PDLIM2, LEO1, PCNX3, EBI3, GRXCR2, CAMK2B, GZF1, AIG1, ZFP3, RARG, SPDL1,
POLR2H, KMT2E, BTBD16, CEACAM8, AGR2, PEX5, TIPE3, ACSF3, ADD1, ACBD3, NOP16, CCDC112, PRSS27, IDUA, SEC24C, CEP20, KBTBD4, GRM4, NIPA1, TTC7A, FBLL1, IGKV5-2, SYT14, TRPT1, CUL7,
CLDN22, USP20, ACO2, TRAM2, SFMBT2, ARMH2, ERVK3-1, PNPLA6, KRAS, RWDD2A, TBC1D19, ADGRF1, WDR55, PBX1, ARID1A, LYRM2, BUB1B, COX18, AP2A1, RPAP1, FKBP4, DNMBP, TRMT5, KLHDC2, ZNF223,
ZNF317, ZSWIM9, EXOC3L1, VEGFA, MTFMT, NDUFV3, POLR3K, MBTPS1, DECR1, ASB14, VPS13B, DNASE1L3, EIF3F, DGAT1, TRIL, HMGB1, SLC75A1, MAP4K1, RRP15, DZIP3, PLA2G4B, ALCAM, C19orf38, CRIP2, STRAP,
VPS28, TMEM232, SEMA4A, ESR2, WAS, STK26, LY75, NCF2, GDPD3, POLR3F, MID2, RNF213, TMEM184C, POLL, MAGED1, ADAM10, PIP4K2B, TNIK, FANCF, CATSPERE, WDR7, CKB, TXNDC5, SRPX, ANGPTL4,
HLF, ALK, RCOR3, CNBP, DUSP14, EOGT, PXK, DHFR2, COPB2, EPB41L1, ZNF596, MRE11, GRID2IP, SPAM1, GABARAPL1, MYOM3, SEMA6C, OSCAR, HSDL2, TAGLN2, UPP1, TSFM, GOLPH3L, KIF16B, PRPF8,
SLC7A7, LRRC45, GRIN1, EXOSC8, GOLGA7, GXYLT2, CCNB2, SS18, ARHGAP11A, PCM1, LRRC34, BCAS3, TFCP2L1, ABR, CBX4, BRCA2, POLR2C, NRN1, XIAP, LASP1, ELK1, CEP164, IL1RN, MPHOSPH6, MAP3K21,
OSBP2, TLE2, BCL2L13, PABPC3, ZNF205, TXNRD1, BMF, GOLGA7B, RCC1, ZNF418, NR1D2, GULP1, GRM8, SIMC1, CDKAL1, ZSCAN25, CEP131, ETV1, HIGD1B, PRKRA, H2AZ1, SRD5A1, BRWD1, RAPGEF5, NAXE,
PIM1, H2BC17, TDRP, ARHGEF16, FOXJ2, VPS11, TLCD3B, ATP6AP1, AXDND1, THNSL2, MIIP, ERBB2, ARPP19, PCSK5, SPTLC2, TDRD3, DAB2, CA3, REXO2, CBLN3, NMRK1, TUBD1, BRD1, HILPDA, HTT,
HIPK1, ARHGEF37, ZNF253, AICDA, HDGFL3, MYO5A, CDKL2, WIPI1, POMP, MARVELD1, OR7A5, PRSS58, HTATSF1, DBNDD2, IQUB, FYRD1, ZFPL1, H2BC15, ZNF579, TTC17, IZUMO4, SEC24A, ACD, GEMIN8, VRK3,
AP2S1, GLRX3, SDC1, FBXL18, ABCF2, GPHN, CACNG5, TMEM150A, HS3ST5, PLD1, NRXN2, TBX10, MESP1, ATP5MC3, TM9SF3, PPP1R13L, S100A7P3, RPAP3, MYO19, SCYL2, DUSP4, GK, ATP5F1D, PLXDC2, TMEM91,
CNST, SYT1, OTUB2, KLC3, PLTP, TM9SF4, BEST3, SLC25A22, TNFRSF1A, RNASEH2B, CTDSP2, ARSB, BAD, SCGB1D1, PSMC1, ABCF1, PRR11, CCDC82, RGS11, SNRPD1, H1-3, ANKRD1, SMNDC1, BCL7A, SLC6A19,
ALDH4A1, EDC4, KCTD10, ZNF408, ASH1L, MLLT10, ATOH1, SORBS1, ARSK, AK7, CCDC136, MRPL17, CCDC74A, XPA, RAB17, A4GALT, SMARCD1, RPP14, FBXO48, ADSS2, PODNL1, AP4S1, NSUN4, ZNF212, ERN2,
PSG6, BAZ1A, AIFM1, LY86, NPHP1, DSP, CSNK1A1, EIF2AK2, MAGI2, HDAC3, HDGFL1, PDZD9, SEPTIN1, KRT13, JOSD1, VPS37B, ELP3, BRINP3, WDFY2, ZNF174, CHMP4B, KATNBL1, BECN1, HSPA14, DEPDC5,
ARFGAP1, NACA, NDUFA13, KCNMB3, CELSR3, COX5B, UHRF1, CACNG4, DNER, TMEM94, CEP15, CELF3, ZNF276, CRY2, SLC36A3, FKBP3, GMEB2, IGF2R, TMX2, SLC4A7, CHMP1B, UBP1, ZNF626, BDP1, SEC24B,
IGHMBP2, EHHADH, DCAF1, OBSCN-AS1, RNF220, NCOA2, MPZL2, WDR5B, CLEC17A, ATP5MJ, OGDHL, OSBPL1A, NSL1, MIER1, EPG5, ECSIT, MBTPS2, PSMC6, PCBP1, PTPN12, ADPRS, TTBK2, AMDHD2, MAML2, PCGF6,
WDR75, NAE1, PPM1D, HNF4G, PEX11B, SETBP1, AFAP1, SHISA8, NGDN, CHPF, POMGNT2, XPO4, SZRD1, PWWP3B, INSYN2B, TACO1, HOXC9, TMA16, CCDC51, OR13C9, RNF103, NRK, SH3RF2, WDR33, TRERF1,
EIF5A, TBC1D12, CKS2, INTS6, TNC, ASCC1, RWDD3, ST13, NRF1, NUDT5, PPDPF, PPP1R16A, NMT1, RAPGEF3, MCM4, APOM, CDH26, KRTCAP2, COPZ1, ARID5A, ANKRD60, CEP162, CNNM4, ARHGEF4, SCRIB,
DCHS2, CIB2, SSH3, PHACTR1, HCRTR1, CXCR2, OPHN1, NECAP1, PDCL, ZHX2, DNAJB4, ZNF658, EFCC1, SYNJ2BP, SREK1IP1, IFT43, GLRA1, POLM, PLPP3, CRACD, C1orf74, HAAO, AHRR, CAMLG, GHR,
MTRF1, NMNAT3, TIMM29, RHBG, DRC4, DUSP9, RBBP4, RPL29, ANKRD36C, GCNT1, GLG1, BDH1, EMC4, NEBL, LUC7L, MYO16, MGST1, PRKRIP1, SLC49A4, GATAD2B, SDC2, TUBA4A, LDLRAD4, UNC119B, ENHO,
OCIAD2, APOBEC4, SLC7A1, RIBC1, HARBI1, PTK6, TESK1, ATP8B2, ZNF200, RABGAP1L, STKLD1, ZC3H10, ADAMTS9, NPLOC4, ADPRH, CNPY3, ZNF71, LOC102723971, BYSL, WASHC4, PI4KB, NDUFS3, CATSPERQ, MATN2, BMP8A,
ID2, EPB41L4A, ZNF324B, AK1, SYNDIG1L, ZNF224, LILRA2, TMPRSS11F, PWP1, SDCBP, RNASEH2A, GABARAPL2, KLHDC1, SLMAP, SLC20A1, SLIRP, CNGA1, MYNN, KAT6B, NPHS1, CORO1C, TOM1L1, COBLL1, DIS3L, TCHHL1,
L3MBTL2, GPM6A, IL7, RDH13, DDX51, PDHB, ZNF292, MANF, MKLN1, ARF4, ACTR10, HGFAC, MMP14, HSD17B4, STAG3, LHFPL5, CTSB, SLC41A3, ZC2HC1C, ATXN7, PARD6A, CREB1, ARMCX3, POTEF, ZNF860,
TFB2M, TMEM201, GPER1, CYP3A7, ZNF487, TTC3, PRX, PRC1, DNAJC1, SFN, CYP7A1, NCK1, CNPPD1, GGACT, CYC1, NTMT1, POPDC3, UPF2, RRS1, RNASE6, GTF2H1, P3H2, PTK7, THAP3, HNRNPAB,
TSHR, C5orf46, WRAP53, EMC6, LARP1, EPGN, DNAJB1, SNX27, TRIB1, UNC5C, TRAPPC6A, CCDC169, GALK1, GTF2H5, TRBV5-1, IGSF21, YTHDF1, ZC3H6, PAF1, PLEKHA2, ALDH3A2, RAG1, PGCKA1, PPP6C, ANKRD36,
CD69, HADHB, TMEM132A, MT-ATP6, RHOJ, CYB5R3, SLC35A4, ADGRL3, NFKBIE, CHUK, COTL1, EN2, PIN4, DCUN1D3, SYTL5, YTHDC1, CPT1A, SLC34A3, VPS36, NUDT4B, SNX29, CLDN3, SATB2, GTPBP8, FXYD7,
SNX32, ACTR3, ZNF410, C1RL, PRKACB, IL9, GAL, SAP18, IGLV3-19, MARVELD3, RERE, PTPN3, DHCR7, RPS10, ZNF830, MIS18BP1, RNF26, MKNK2, CENATAC, PREPL, TMEM179, PLA2G7, TGS1, PSMG4, EIF2B1,
GOLPH3, MRPL14, SLC4A1AP, FTH1, CYP1A1, SLIT1, AP3B2, UIMC1, DYNC2H1, MITD1, SLC33A1, MVB12B, CCDC28B, C7orf25, C1orf216, MT-CO2, COX19, GOT1, ITPR3, ADAMTS19, CLPX, C1orf52, C14orf119, ADAM30, DHX32,
DUSP28, ABT1, HSF2BP, BET1L, NUB1, ZNF646, UBR5, ZNF229, KLF9, KCTD16, ZRANB2, DDX50, SPAG8, SLC35F6, ZNF428, DHFR, TMPPE, PHC3, GTF3C6, NBEA, RXRA, TRNAU1AP, HNRNPU, SPC25, PEG10,
SDR16C5, CDC42EP1, CEACAM19, MRPL45, SKIC8, ZNHIT1, OR8D4, COG3, EEA1, SHLD2, RPS3A, C8orf76, IQCH, LRRC3, SLC4A5, SPATA4, SELENOK, LINC02694, COPG2, SH2D4B, HADHA, LATS2, VSTM2L, KDM3A, PLA2G4C,
LIFR, SRP54, VPS39, FEV, GAPDH, ZNF548, NFX1, RPL23, MTCL2, GNB5, IFNA5, USP42, CAPN7, SAPCD2, CES3, DPH2, SNX1, WNT9A, CYP19A1, CHCHD2, MSH3, NTNG1, RWDD4, SH3BP4, STON2,
ZNF132, DNAJC10, NUBP1, PSEN2, GDF15, KRT4, OTOS, FGA, ANKRD6, CPEB4, ANKRD2, ATP12A, ECHDC1, FAM114A2, TRIM32, MGAT4A, MTFR2, KLHDC7A, ATP6V1G2-DDX39B, RPL21, PRR12, ZNF227, WDR35, NXPH1, ZNF134,
ZNF543, BCAT2, TRIM26, MAP1A, SELENOM, FOXO1, OR10J3, SLF2, STARD9, STAG1, FAAH, TMEM214, CTTN, RCC2, CENPB, ADAMTSL4, MAFK, KRT10, NME6, NARF, UBL7, MEIOC, RASGRP3, TIPRL, USP7,
OR2W3, NELFE, LCA5, ARF1, CACNG6, PLA2G15, NDUFA12, ZNF484, PTGER3, CEP112, PDZRN3, GGT7, SUPT7L, CYB5D1, SLC25A24, CNOT1, IKBIP, IRAK4, R3HDM1, MTSS1, SLC51B, OAF, DRC1, RNF6, MAFA,
TSPAN12, CSTB, DHRSX, CST3, FSTL5, PDCD6, EXTL1, GTF3C3, PGLYRP4, ENTPD6, HAL, OR4X1, KLF3, U2SURP, PLSCR3, RBFA, LRRC61, OR2F2, FMC1, DSTYK, RBM20, CLDN6, ADCY4, TXNDC8, CCDC88A,
CIRBP, UQCC3, TMEM44, SH2B1, RPL7L1, DNTTIP1, FANCD2OS, TIMM17A, HECTD1, EGLN3, JUNB, TMEM116, WDR6, CASP8, CISH, CFAP77, STX10, GBA1, JAKMIP1, DOHH, VPS35, BAIAP2L1, NIP7, TOX4, IFI6,
TEAD4, ZNF682, DCAF11, RACK1, LITAF, PCMTD2, CAPN15, TLNRD1, RANBP3, TSNARE1, NKAP, HPF1, NWD1, UBR1, SEMA4F, IDH1, RBM45, BSDC1, GET1, H2BC12, HRAS, VPS26A, WDR93, ZNF550, PUM2,
AP1B1, FBXO9, ARMH4, WRAP73, PACS1, FAM161A, DTWD2, DYNLL1, CNNM2, SIRT7, BTBD1, LRPAP1, STX2, SLC38A11, MFAP3, ROBO1, CDS1, CLPP, ZNF865, TPD52L1, AFF3, ASB9, SET, ERBIN, ARID4A,
GJB3, OOSP3, KRT8, MYCBP, BRME1, TSN, KPNA4, RXRG, CWC22, CPB2, ARHGEF1, FPGT, ASPHD2, NOTCH1, USP9X, ASS1, ARL14EPL, LDLRAP1, PSCA, GPX4, FCAMR, SARAF, BTG1, GRAMD2B, PIP5KL1,
ANAPC4, LARP6, PPM1L, ZNF831, FABP5, KAT2A, TTLL4, FAAP100, DGCR2, BRD8, PARP16, EREG, PKD1, CREBZF, OBI1, C22orf46P, APOL2, CGREF1, TLL2, SCP2, ZCCHC8, TSLIG3A, TMC8, SLC25A19, CSRNP2,
MIP, OSBPL9, LRRC46, DNAJB5, CRTC1, SNRPA1, EFCAB5, SZT2, DNAJC13, ZNF616, ACSL6, ZNF383, CCR4, ADM, TFDP1, ZNF653, NPW, PSME2, WARS1, UMPS, IGLJ7, RNPS1, RIN2, RFC2, HOMEZ,
DYNLRB2, BCAR3, CIZ1, CPNE2, TK2, GTF2H3, PRR13, TNXB, MT-ND5, BRD4, SYNPR, CDCA3, DNAJC24, CCNG1, THAP1, FGR, COL4A4, RRP12, CCDC182, DNM1L, POLR1B, NOL4, TOP1MT, NAA80, TEDC2,
HJURP, PLAC1, FBL, VPS26B, PIK3C2B, CLEC2D, DHX33, STIM2, DNAJC5B, SPSB1, PMEL, REEP4, ZNF787, SMIM10L2B, CENPI, ACBD4, ASTN2, LENG1, ACTL7A, BRICD5, TP53INP1, RAD17, ASAP3, KCNJ6, DUSP7,
EIF2B4, MAF, TMEM242, MKS1, TRAF6, NABP1, INO80E, RAB1B, EIF3G, RASGEF1B, FAHD2A, GSN, LAMTOR5, MPP2, DLD, KIF18B, IER2, RAB19, CEP43, RCHY1, ABCA5, IRS1, KANSL3, GFPT2, SP7,
CRYBG3, PTDSS1, CTDSP1, NIBAN2, TBC1D16, ZDHHC23, CCDC28A-AS1, MORC3, MYADM, ARFGEF1, AIF1L, WDR25, NAGA, PHIP, DMWD, DNASE1L2, GLI3, RASGRP1, TMEM161B, PXMP2, RGSL1, STAU1, OCIAD1, FBXO34, HOXD11,
SLC39A4, MRPS34, MEF2D, DIRAS2, HOXA13, INKA2, YWHAG, BTD, SAMD15, SGMS1, FANCE, BEX1, TMEM150C, KLF11, ERCC4, CXXC4, BBX, ZNF821, PPP1R10, SLC1A4, RGL3, MCM9, MIX23, SGCE, CC2D2B,
PIGX, LRPPRC, MOCS2, PLEKHA8, YEATS2, TNIP1, BRMS1, ABRAXAS1, PSORS1C1, RP1, DHX40, TUBGCP5, MALT1, CES5A, SCGB3A2, STX6, HOXC13, ADCY7, KIAA1586, SHOC1, TRMT44, CEP104, PRKCG, MICOS10, NDUFAF7,
TBC1D9, POLD4, PAK1IP1, MTHFD1L, PRAM1, OLFML2B, ACTR1B, EXTL3, AKT1S1, ANKRD9, BTNL8, LZTFL1, CCT6A, UBLCP1, MTFP1, CALM3, NOXRED1, AP3S1, NMD3, PABPN1, CPNE8, ESM1, GOLGA8A, CAP1, NRN1L,
ZNF567, PYGB, KCTD15, TMEM109, SNRNP70, FDFT1, TMEM9B, RFX2, ARIH1, EGLN1, NLRC5, WASL, PINX1, SH2B3, HMGN2, PHF3, DDX43, ATN1, RBFOX3, ZAR1L, GOLGA2, TMEM115, ASPG, TACSTD2, TMED7,
ZNF793, EEF2K, C19orf12, ALDOC, NPC2, CARD11, RNF146, PRMT5, ZNF185, PYCR1, ZNF57, RFC3, CLK4, SENP6, CROT, RNF150, GUCD1, KCTD18, BCL7C, SLC9A1, FOXRED1, UNK, ZNF829, SPINT1, FBXL16,
ASPH, CCNY, SIX2, MAN1C1, HABP2, CREB3L2, PRR36, YAE1, FSCN1, ECI1, ACOT2, TPM4, NT5C2, MYSM1, PI4KA, CYB5D2, ERAS, ZNF565, RGS22, CA2, LRBA, LRRC42, CNNM3, AGMO, ENOPH1,
MED27, HAPLN2, SLC25A18, CALHM1, WASHC3, CDIN1, IWS1, UXT, MRPL4, PSMD4, CDC27, B9D1, S100A14, EML4, ZNF670, E2F8, EEF1E1, KIF2C, CD300LG, ETFRF1, ZNF322, NDUFAB1, HSPA1B, SECTM1, RPS26,
ATG16L1, ALYREF, F2RL1, POLD2, SYNJ2BP-COX16, XBP1, RPL39, PACSIN3, GIT2, ADAP1, PIGG, PLA2G4D, ST8SIA1, RPL23A, CLUH, NTRK3, CYP2F1, COA4, PTPN6, REL, UQCRB, GNA14, TMCO4, SPRING, BAK1,
IPO7, C19orf48P, PHF19, TNFSF10, TEX2, PAXBP1, CACNG2, SLC67A1-AS, GPX5, FAM171A1, PCDH7, SLC44A4, FBXO8, EPHA2, FMO4, AFG1L, MDN1, SLC5A2, NFE2, TYW3, TRAJ14, RFX5, CRYZ, TIMD4, GPR132,
FTO, SVIL, BEAN1, ADD3, EHMT2, VAMP8, ADAMTS6, EXOC8, TMEM140, RASA2, TFAP2C, RMND5B, GOSR2, PARL, MACROD2, DHTKD1, ATG14, SPA17, C19orf53, SLC67A1, RPS3, MORN1, RAMP3, PSMC3IP, ATP6V1C1,
NTAN1, DPH6, POU2AF1, SPATA2L, FIGN, IGSF3, PCIF1, TMOD4, MED24, BBS2, IQCN, DBP, TYW2, GPR62, PDIA3, BAG1, ZNF234, TTC19, SULF1, ANO4, NTF4, ZNF85, SCCPDH, TIMM13, HIBADH,
FAM78B, MMS22L, NOX3, SLC9A7, CCNC, TTC9, FSHR, TXN2, GRHL3, CEP128, EFHD1, EIF2S3, PHGR1, RREB1, USP32, KCNAB1, ERCC6L2, SATB1, MIMS2, IMP4, ZNF652, RNPEPL1, CPEB3, USP14, GSK3B,
ERICH1, GPANK1, MRPL58, ATP5F1B, LDB3, TMEM82, EPHA4, GP2, CAPZA1, ATP5MF, WDR48, PPARD, SAYSD1, PHTF2, B4GALT6, SOWAHA, CKAP5, NUDT7, USP33, INPP5D, ZSWIM4, KHNYN, STMND1, CDC25C, CTSE,
IFNGR1, TMEM105, PLD3, BEX5, TBR1, RGS16, ULBP3, BPIFB1, RABEP2, MGAM, XPOT, KRT40, VPS33A, CREM, SMIM7, TMEM126A, MTERF4, RIOK1, TRIM46, FAM151B, ABHD11, NSUN6, PLEKHO2, COX14, GLUL,
ALDH1B1, DNAJB2, ADTRP, BDKRB1, RGMA, ELP5, PMPCA, SERF2, BRMS1L, CCRL2, NTN1, ARL2BP, PRTG, TACC1, KIAA0040, PIP5K1B, PTPRM, ZNF442, SEC61A1, PDK1, NSD1, SLC9A5, NOVA1, SIPA1L3, CFAP61,
SLFN11, SYT2, PIERCE2, AHCYL1, ASPM, ASXL1, TMEM178A, VEZT, VAV3, RBM47, PLPBP, PKMYT1, LRRC63, SNX6, NUDT9, PRLR, ARHGDIA, PLEKHA7, PBX2, YIPF1, RAB2A, GPBP1L1, FLRT3, DUSP3, RERG,
RETSAT, DHX15, REPS1, TM7SF2, IDNK, PDIK1L, MRPS15, CSHL1, ZNF235, LRRFIP2, PIGT, ZBED11, SNAPIN, IRF7, ZNF140, STAP1, TNK2, ENAH, CCDC28A, COLGALT1, SACS, POGLUT2, TSPAN31, AGFG1, DEGS1,
YPEL1, PLGRKT, GNPDA2, TJP2, GPR137B, TMEM187, CISD3, FAM161B, SARDH, MTCH2, MISP, SHFL, AFAP1L1, TLCD2, CRYBA4, SBF2, SLC4A2, PFDN5, ZNF326, DCAF5, CBL, SLC44A1, TCN1, USP17L23, SLIRP-OT1,
PCDHB3, CA9, PKM, EDAR, NT5C1A, LRP10, PER2, TRNT1, GPR19, AP5Z1, ADGRF5, ATF4, RPS24, TTC39C, ARID3B, TIMP3, ATP1A3, BCL6, RNF39, RHOF, PCSK7, CD36, MRTFA, ZNF695, NEUROG3,
SLC25A16, DENND1A, PARD3, CASP7, GOLGA3, TTC23, ENTREP1, ORMDL1, ID1, CDK11A, FGF11, SBK1, COMMD1, THAP10, TMTC1, TMED3, RNF141, ECE2, ACTL6B, TMEM248, USP49, ALDH1A3, MAGOH, INO80B-WBP1, ACTR2,
FBXO30, ARPIN, MAST3, GGCT, PORCN, TOP6BL, USP22, SPTLC1, RNF185, BEST2, PTCD3, SEMA5B, TIPIN, WRN, PRMT7, ESCO1, SEZ6L2, DDX41, DHX34, ETFB, NCAPG, AUNIP, OTUD1, SENP2, LEMD3,
RPA2, TMEM160, TAFA3, TRAPPC13, KCNV1, ZBTB16, POFUT2, SRARP, ALAS1, L1CAM, MINDY4B, GDF5, AIFM2, HMGCLL1, BBC3, NAPG, EFHC1, TAF2, KRT80, GRPEL2, BRPF1, SBSN, N4BP2, HNRNPD, AKAP11,
GAS7, CDK13, CDK18, MCM3AP, CENPW, ARHGEF40, SACK1E, CNRIP1, CEP19, PYGM, KIAA1671, PDCD4, CDK2AP1, LRRC31, HHATL, ZNF770, NUP50, SEPTIN7, FAM110A, DYRK1A, PQBP1, MAZ, JAZF1, COMMD3, SOWAHB,
RERGL, GLIPR1L2, IQGAP2, SCUBE2, DDX27, MYO6, SLC39A3, TIGD3, THAP11, UBE2I, DHODH, SEC22C, DGKA, CCDC125, TMEM221, WDR45, TLCD1, TRBJ2-2P, EPO, MRPL18, MBD4, CEP68, NBPF1, SLC25A12, CBX2,
THYN1, CENPS-CORT, MTMR12, SP6, RBPJL, SKIC3, RANBP6, TJP3, BEX4, TTLL7, PPEF1, KIAA1191, SETDB1, GRPR, FAM221B, GBA2, RTN4, GARIN2, PIH1D2, ZCCHC7, EHD3, ITGA4, CUTA, FGF22, CKLF,
PPP4C, MYBL1, FAM149B1, KRT72, BAIAP3, SYMPK, RBM15B, RRN3, AREG, ZC3H11A, ADGRE5, NEIL1, CEP83, CHN2, TMOD1, CNPY4, ITM2B, NINL, C1orf198, SPECC1, DROSHA, RHOB, PTDSS2, HDAC2, RAP1GDS1,
PALB2, USP4, PDCD10, SLC35F5, PMS1, KIAA2013, TTC21A, FUT9, FOXG1, DCK, ZNF100, TSACC, HSD17B14, SNX33, TPCN1, DNAI1, ACO1, CDC42EP3, ATP1B1, ZNF160, MRNIP, IFITM3, BAP1, PPP1R3C, PCP2,
C11orf98, PPT2, PCDHAC1, PIGO, TSLIG3B, SMTN, FOXP1, TEAD1, PC, SDHB, LRCH4, TMEM86A, SAMD11, PRSS8, PSMD6, GPR173, VCP, TCEANC, PARN, AGPAT1, MIS18A, NCAPD3, FLCN, ATF7IP, AMOTL1,
ILF2, HOXA4, TCTN2, DHX8, RASEF, RPS27, LIMA1, SLITRK2, PLCXD2, CGGBP1, PHOX2A, IL23R, CARD10, SS18L2, INCA1, PFDN6, NDUFA9, CSE1L, WFS1, RADX, USP2, SLAIN1, PLEKHG2, IFT57, ANGEL1,
TDP1, NPM3, MAP2K6, SEMA6D, MBTD1, BORCS7-ASMT, SERPINA11, CPED1, KIF26A, ANLN, LACTB, IGF1, ANGEL2, TNFRSF10B, TBCA, ZFAND5, COG8, GNS, GIMAP1-GIMAP5, SCN10A, UPK2, TACC3, NECAP2, SACK1D, CNIH2,
CADM4, FPR3, RPLP0, UQCC5, NEK1, DYNLT2B, FAM219B, PIAS4, JMJD1C, ALG3, FANCA, MAST4, LYRM4, AP3D1, SNCB, FKBP8, SPATA2, RAD54L, ADAMTS10, POU2F3, GPR155, UBN1, UBE2F, TYW1B, IK,
TSPAN19, OCLN, SPOCD1, TAF10, TBX6, TTF1, C2orf66, DORIP1, KANK1, SLK, TFEB, OGG1, REPS2, ATG4B, KRTDAP, SNAI1, MGRN1, PDS5B, PHKA2, ATP6V0A1, MMP11, NEMF, TLR1, SERTAD2, LAMA2,
ECE1, PACC1, PARP3, SNRPA, ZNF526, PRELID1, KAT5, NDRG1, PGBD4, ATOH8, FOS, PPP5D1P, SPATA20, LY6H, OAS3, HPS4, OPALIN, TAS2R14, PPP1R14C, SLC1A7, ZBTB14, EXOC1, PCF11, GOPC, GGN,
COMMD3-BMI1, TMEM69, OAT, ANKRD13C, AATF, LIPH, KICS2, RAB3D, TP53BP1, SMLR1, EMSY, H2AC11, WBP2NL, G6PC3, TIMM17B, ANGPTL8, PPP6R3, KLF16, BUB3, NAV2, FDX2, TPPP2, SDHC, CCDC163, UFD1,
C1QTNF1, SIRT1, C2CD2L, SOWAHD, SRSF10, DOK7, TRIM41, ZNF334, ZNF283, COPS8, HOOK1, RFXAP, MTRNR2L3, SRPK1, CPOX, DUSP1, ARHGAP23, IFFO2, SYNRG, LPIN2, COA5, YJU2B, RASA3, RTN4IP1, CSRNP1,
ACE, ZMYM2, GABPB1, FAM221A, JTB, SRM, MSRB1, DACT1, FST, LYSMD2, SPICE1, THAP9, MTHFD2L, TBX1, ZSCAN26, PITPNC1, STRADA, ZSCAN29, SERBP1, INSIG1, ACLY, ANKRD40, ARL2, RDH10, CCDC86,
SAMTOR, SRRM5, METTL22, ZNF714, GORASP1, HES1, CA13, PLCB2, PPP1R1B, ARHGAP24, ISLR2, BAG6, TREM1, SLC46A1, COX6A1, MSX1, MTERF2, WDFY3, OPA1, SYCP1, DNMT1, EIF3J, GPRC5B, OTUD7B, CSNK2B,
HMGCS2, CDK5RAP2, APOH, MCM3, AK9, ZNF592, DGCR8, GOSR1, OR1J4, OSBPL3, ENDOG, CRNKL1, ANAPC13, RAP2C, RNF181, SH2D4A, MED9, STYK1, GMCL1, INTS15, SENP3, DIP2B, TBC1D8, ZNF181, PIAS1,
TRAPPC9, PPP1R12A, CENPBD1P, NFXL1, TPPP3, NCOA7, CCDC25, RHOBTB1, NCBP2AS2, UFSP2, TXNDC15, IL18R1, SKA1, DENND2C, HNRNPUL1, BCKDHA, TSR1, ZMAT1, ATP7A, MMS19, IL5, SMPD1, GAL3ST4, ADCK5, LIMCH1,
PSMG2, CHST1, UTP11, NUDT3, LYSMD1, IKZF5, TMEM198, NIPAL2, SLC7A2, PRP4K, GATA1, ZFP36, TVP23B, VN1R2, ZNF813, DGLUCY, KANSL1L, HELZ, CDKL4, GINS1, ANXA2R, CLU, SNAPC3, KLHL3, ASGR1,
PGM5, IMPA2, POC1A, PNP, MFSD6L, FFAR2, NDUFB2, SNRNP40, NEURL3, LRP2BP, MYPOP, TM2D3, CDH23, GPR137C, PPFIA2, IFT38, RAB3A, ZFHX3, BBOF1, HDAC5, NQO1, PLCB1, TBC1D22A, USP53, TMEM151A,
BHLHE41, ACP2, PRSS16, CEMIP, SLC18B1, SLC29A2, ACOT13, EHF, DTNBP1, USP16, RHEB, SIGLEC6, AMT, SLC25A23, DPH5, PURB, HS3ST3B1, GLYCTK, EIF2S1, ATP8A1, PTH, CCNQ, PELI2, CEP120, LMNA,
GPR21, TRAV12-3, SYVN1, XPO6, TEX48, TATDN1, CXCL12, PHLDB2, VPS18, TRAJ5, SARNP, MAG, FOXRED2, RELL1, ATP6V1A, HNRNPLL, SUGT1, ZNF740, PCDHB6, SRP68, LAMB1, TMEM184A, MED21, ZNF605, MXD4,
PLOD2, CNOT3, KNTC1, RNASE8, CDR2, SPATC1L, IGFL4, SCRN2, ELOVL5, NUDT16L1, TNRC6C, PUF60, EMP3, THUMPD3, KRT17, BLVRB, ATF3, MEIS2, PLEKHF2, PRELID3B, VMA22, COX11, APOBEC2, PTGR3, TMEM127,
RING1, GALNT16, ART4, TCF12, TAC1, H1-10, TWSG1, RAD50, NDE1, KIAA0930, CCDC149, EIF2B5, TUSC2, CEP70, STX1A, ABITRAM, CLOCK, GFRA2, RASGEF1C, IQCE, CCDC9, BET1, CFAP52, TMOD2, GLS2,
SAMD9, CTTNBP2, SLC35A2, FLYWCH1, GRK3, CAMK2N2, CLNS1A, HSPA4L, LGALS3, GHDC, PSKH2, MARCHF6, PDE1C, CCR3, RBM8A, STK10, PYCR2, HABP4, LAMA5, GALNS, CD40LG, THAP4, SOCS4, RPA1, OTX1,
TOMM5, PBK, ZHX3, GSTO2, COX6B1, THEM6, BTAF1, CLLU1, PPP1R3E, RPL36A, GPD2, AP3S2, ELAC2, ZMAT3, TRA2A, CAMP, GLP2R, PLEKHO1, INTS11, MTPN, DBT, FHL2, NSMCE2, ERN1, SPSB3,
LCE6A, LAMA4, POLR1G, RPL19, MGLL, THOC2, SLC26A1, ATP6V1D, CHRDL2, ISM1, VSIG10L, HIPK2, RPS27A, FAM227A, TMEM72, AMZ2, MED7, MRPL54, AJAP1, RPS6KA5, NIPBL, CDC73, IFITM10, PRPF40A, RBSN,
GPBP1, CLIC4, OFD1, RAD51B, CNTN5, BPNT2, TMED6, GABBR2, PTHLH, PAM16, IFT140, RPS29, FOXA3, SVBP, PHF10, PWWP3A, TST, DHX35, ZNF148, DCP2, GORAB, C18orf54, STC2, AIP, PTPN13,
FOXO3, FDPS, DHRS2, PDCL3, LIPT2, MLST8, UFL1, HEATR1, CDC16, DEF8, SUCLG1, ADAMTS4, TMEM126B, DNAAF3, TXNDC16, THAP2, STRN4, UHRF2, TMEM209, GET3, TTI1, EFCAB8, TSC22D1, IGHD5-12, HAMP,
SNX22, MTURN, WIPI2, TMEM182, RAB11FIP3, BLTP3B, SMIM41, ATP5IF1, DGKZ, CA11, GINS4, HES2, DDB1, STT3B, SYNE4, ZFAND2B, TMCC2, URGCP, RBM17, LAMC2, FBP1, PIGS, TSEN15, HSPB8, NCOA1,
OR10H3, INTS14, TIMM21, GPKOW, CEACAM7, MED30, ZNF581, PPFIA3, SAFB, SURF2, CD70, CCDC117, HIF1AN, ADGRF2P, BBIP1, BTBD10, ISG20L2, GMPR2, SOWAHC, PARS2, COX7A2L, BEND4, PPP1R13B, EPM2A, LMAN2L,
LUZP1, RPS12, EIF1AD, PRELID3A, SSC4D, CBX3, CYB5R5, IL36RN, PHF7, DNAAF19, VTCN1, SYNGR2, CEP135, FAM168B, IL9R, RPL27, UFC1, TMEM65, CPNE4, AFF4, ZDHHC5, ATL2, TEDC1, BANF2, PCDHB12,
PITPNA, PHLDA3, TMEM80, COQ10B, SOAT1, XXYLT1, MEIG1, HNRNPK, MPHOSPH8, SYS1, DLL1, ACHE, CDH22, SGCB, TRIQK, CTNND2, CHFR, RSRC1, TMEM43, BFAR, LLGL2, ECM1, RRM2, DEAF1, KAT6A,
PAN2, PSMD1, TIMMDC1, MYG1, GTF2A2, CPE, TMED2, PPP1R14B, STAT6, ERICH6, MAP2K5, ORMDL3, DNAJC2, PMPCB, ARFRP1, LMAN1L, SUV39H1, APBB2, ANKS1A, C1orf50, INF2, CDK12, EMC3, PPIL4, LMX1B,
KCNMB2, PES1, TBC1D2B, ZNF24, C15orf62, VCF1, FAS, P3H1, ZNF704, HLA-DMB, PSMC3, IPPK, TMEM108, TDRD15, PDE4A, CIMIP5, STXBP6, ZNF750, KRTAP4-5, RTN3, SNAPC5, PEX3, KMT5A, PHACTR4, RSBN1,
SPTLC3, TRIM45, MRPL3, CCDC77, C19orf25, ANKRD39, CCDC81, GCK, UCHL5, CD300H, JPT1, ALKBH2, SSU72, HLA-DOA, ZC3HAV1L, PET117, ABL1, ASB8, CPSF2, SLC50A1, AP3B1, LSM6, UBA2, ARL6IP6, ELL,
SMARCC1, QNG1, TMEM164, STMN3, PGAP2, THEM4, ACSL5, SMARCA2, BACE2, ASF1B, ZCWPW2, ICA1, TJAP1, SUDS3, NHERF2, LPCAT3, DLG1, FAM220A, SLC37A3, LINC02898, EFCAB11, MAPK3, UBE2Q2, ZMYND8, FUS,
USP31, FOXQ1, WDR11, PDZD2, CCDC39, TMSB10, PHTF1, MED20, DAPK3, ARHGEF9, NDUFAF6, TGOLN2, GCLM, MCM7, EEPD1, NDUFAF4, H2AX, PLCE1, PRR19, CELF4, TTC36, CARF, C2orf78, NIBAN3, PTBP1,
GUCA1A, SSH1, BBS12, SETD1B, MNX1, SLC40A1, LRWD1, NRP2, MRPS5, OR10H5, ACOX2, LAMTOR1, EPOR, GNG12, ZNF354B, WDR46, UMODL1, NLRC4, GUCA2A, NEK3, COX15, TEX36, GLDC, CHRM4, CYP21A2,
TMTC4, KREMEN2, ARL5B, REEP3, PIGC, TIMM22, TIMM50, SLBP, TAOK1, FNDC3A, ETNK2, SLC7A10, CYP2S1, ZNF589, NOL9, IRS4, EVPLL, CLNK, MAPRE2, CCDC24, STX5, CNOT2, SRF, CRISP3, EFNB3,
YARS2, ZNF236, PHB1, AHI1, ELP4, NOL7, PPP1R8, SLF1, XYLB, LACC1, DDX54, KLHL42, DPY30, SECISBP2, MSX2, C2orf68, POLE, VGLL3, NAF1, ADAMTS3, WDR59, UCP1, HEATR3, AGFG2, OGA,
SYTL1, URM1, RASD2, IPO9, GCNT7, TOB1, SORBS3, RCBTB2, SHTN1, ARHGEF19, ABCE1, SSRP1, TOP3A, VTA1, TRIM56, AIRIM, LRP2, PTPN22, CHIC2, TTC39A, USP8, S100A13, ZDHHC6, KPNA3, ZNF551,
ATG12, ATP6V0B, ARNT, MCTP1, PCBP3, NUP62CL, LARP7, MRRF, ZNF382, AQP5, MGST2, HERPUD1, BEGAIN, DIXDC1, PTGES3, TXNDC11, RNF217, NDUFC2-KCTD14, SLC35A3, USF3, ASPNAT, JAG1, SNAPC2, TMEM8B, ATP6V1C2,
PTMS, ZSCAN16, SERPINA3, NIPAL3, SRRM2, POLR2A, KRTAP5-8, ATG4C, FAHD1, TESPA1, SHISA5, CLCN4, ATMIN, DALRD3, C2orf69, ADGRG7, SAMD14, SPCS3, APH1A, SYN1, PSMG1, CSTF1, CRYBG2, PAK6, ZNF345,
HECTD2, EBNA1BP2, POLD1, EXO5, PARD3B, TLDC2, RIPK2, CPNE3, UBE3B, ZBED3, DNAH11, C17orf58, DBNDD1, FCGRT, SPATA6L, UGT3A2, CLDN24, KATNB1, IGKC, TXNDC9, DIP2C, SFT2D3, SEC62, SLX4IP, HAS2,
TRMT1L, EEF1E1-BLOC1S5, AFTPH, SCARF2, CDK1, DOLPP1, GET4, MSANTD2, ARRB2, AP5B1, MYBL2, TUBA8, JUND, MIER3, FBXO11, COL21A1, USP15, EPC1, FBXL3, TCAF1, CLCN7, ADPRHL1, MLYCD, GPR108, TMEM223,
BACE1, TPRA1, TMEM192, GNG10, SPIRE2, SNAP29, ETFA, ARRB1, KCNN3, CCPG1, DDX46, ZNF557, PIK3R1, SNX5, LONP1, MLF2, SELENBP1, GINS3, KLHL35, NYX, STAP2, MS4A1, MT-ND2, EIF3L, TIGD6,
MAPK9, BAIAP2, AGRN, ZNF16, ESYT1, MICAL2, CBY1, PAX4, TPD52, SF3B3, CD2, RNASE4, FLRT2, RND1, NXNL2, RNF7, FLAD1, NUP133, BBOX1, PRKCH, RNASE11, IDH3B, UBE4B, ADAMTS7, BCL11A,
STK24, MT-CYB, DBF4, ENC1, RPL36AL, ATP6V1B1, TCP1, FER1L6, DEK, PPP3CB, ARHGEF38, DAAM1, PIN1, MED23, PTPN4, POLN, C5orf63, TBKBP1, MDC1, OPRD1, PRRC1, DBX2, PPP2R1B, SCAF1, ACOT4,
GNA13, MFSD8, OR4D1, BOD1L2, PPP3R1, HACE1, VCF2, CMBL, ESRRG, SDF4, ARID3A, OXSR1, PLBD2, CRLF2, TAF1B, CHLSN, LNP1, TTC31, TEX44, RGS9, PRICKLE3, SRPX2, LAMC1, DENND2D, FAM76A,
SNRNP25, MRPL27, MBNL1, BTN3A3, MARCHF8, THOC1, DYNC1H1, GARS1, TMEM177, NDUFAF8, CTU2, UGT1A6, HJV, TSEN34, ZNF462, SENP1, PTBP2, RNF168, DDX47, ARGLU1, ZNF549, HNRNPUL2, DENND5A, MTMR2, CREB3L4,
NELL2, C11orf71, RNPC3, KRTAP10-4, SOS1, ECD, CCNJ, FREM3, ADIG, AXIN2, FUBP3, ELMO2, UGGT1, SLC39A10, SIX4, CFAP298, ARHGAP15, S1PR2, HSPD1, ZKSCAN4, TMEM143, PGM2, ISCA2, ZNF644, ZNF275,
USP54, TRAPPC4, PDGFRA, WDR83, ARHGAP30, ZSCAN31, DGAT2, BCL11B, PCK2, SUSD1, POLR1C, SEMA7A, ITGB8, MYCBP2, VPS16, DAP3, KRABD2, PNKP, CARINH, HLA-DMA, AP4E1, ASIC1, COMMD5, C5orf24, DDX59,
RPL28, ISX, ACBD7, MCRIP1, SUMF1, CHIT1, TLR6, KLHL9, LMBRD2, RPP40, KRT73, TAX1BP1, TRAJ47, CNTN1, SMPDL3A, MARK3, INTS3, PPCDC, HECTD4, ING3, CCHCR1, CHRD, LY6G5C, ZNF576, BLOC1S5,
FAAP24, POFUT3, PPFIBP1, MEMO1, RAB2B, SARS1, SPRYD3, NHEJ1, RPS28, TMEM100, PKP3, TAS2R1, CD72, GRIPAP1, CNTNAP2, LRIG3, SIRT5, FBXO27, ATG10, HADH, SRPK2, SEPHS2, C9orf152, MOCOS, ILKAP,
TRIM68, TYW1, MT2A, STRA6, GPHRA, C11orf65, HMCES, ANKRD13A, LHFPL6, LAD1, FKBP5, ELOC, PPIL2, ARID4B, ITSN2, PDS5A, CERS4, CHKB, PDZD7, PTMA, CFAP92, XPNPEP3, DLGAP5, SLC30A5, RTF2,
NBR1, IL4R, RNF11, GBX1, STAG2, CORO1A, RPS6KL1, THG1L, DDX56, CIROZ, VAMP4, IGBP1, SMURF1, ZNF800, G3BP1, ACTN3, LGI3, GCA, GALNT17, UPF1, VIRMA, COQ5, GAPVD1, DCLK1, SAMD4A,
OGFR, MARK2, ZEB2, DNAJC28, PRIM1, TMEM39A, PTPRT, STARD4, ZNG1C, PRAG1, HEATR4, FXR1, RP9, NPR3, FRS3, KCNAB2, OSBP, MTA1, IGLV6-57, CNOT12, SFR1, GPN2, C9, BOD1L1, EDN1,
GM2A, SCARB2, ZBTB17, EXD3, CSNK2A1, ATP6V0D2, TTC4, DYNLT3, PGBD3, NHP2, EYS, RNF19A, RNF43, SCFD2, DSTN, GPT2, NOG, AARD, WARS2, ZNF468, HSD17B3, SEC14L2, ABCA6, BKGD, NEDD9,
FEM1B, DNASE2, MYOT, MCC, TM4SF1, AKIRIN1, TRMU, PRKACG, RAB21, KLHL17, TCEA1, NUDT4, NSA2, EBAG9, SNRNP200, OR2C1, LIAS, RIPOR1, ZNF300, SHC3, ALPK1, E4F1, INO80, RGMB, ZNF337,
IFRD2, MACROD1, IFT70A, TRIM37, ZNF700, ZNF333, CDR2L, CNTRL, SLC26A5, ATP9A, SC5D, HEBP1, PMS2, AKIRIN2, HINT3, ZNF260, RPS6KB2, POLR2L, MIEN1, ARF3, AHR, ACSM5, A1BG, SUCO, GRM2,
SPG11, ZNF530, TDG, UTP23, ZBTB39, TESK2, CYGB, PAIP1, POLR2M, TERF2IP, GSE1, DOCK4, SLC13A2, KCNJ3, SLCO3A1, EML3, MANBAL, CCDC171, KCP, TAF4, GTF3C5, CP, RPLP2, COL20A1, CAST
